GO term: cellular detoxification of copper ion
Species: Schizosaccharomyces pombe
Database: Gene Ontology annotations
Description: Any process that reduces or removes the toxicity of copper ions in a cell. These include transport of copper cations away from sensitive areas and to compartments or complexes whose purpose is sequestration.
Identifier: GO:1990880
Parent terms: is a detoxification of copper ion; is a cellular detoxification of metal ion; part of cellular response to copper ion
Aspect: biological process
Evidence codes: IMP mutant phenotype

Genes annotated directly (1):
- ccs1 (superoxide dismutase Cu chaperone Ccs1): involved in, IMP PMID:15107426
